Phenotype: Uni- and bilateral multifocal epileptiform discharges
Species: Homo sapiens
Database: Human Phenotype Ontology gene annotations
Description: Epileptiform discharges identified at multiple locations temporarily in both hemispheres and temporarily in one hemisphere.
Identifier: HP:0011190
Parent terms: is a Multifocal epileptiform discharges

Genes with this phenotype in their diseases (21):
- ARX (aristaless related homeobox): Early infantile developmental and epileptic encephalopathy (ORPHA:1934, occasional)
- CACNA1E (calcium voltage-gated channel subunit alpha1 E): Early infantile developmental and epileptic encephalopathy (ORPHA:1934, occasional)
- CASK (calcium/calmodulin dependent serine protein kinase): Early infantile developmental and epileptic encephalopathy (ORPHA:1934, occasional)
- CDKL5 (cyclin dependent kinase like 5): Early infantile developmental and epileptic encephalopathy (ORPHA:1934, occasional)
- DMXL2 (Dmx like 2): Early infantile developmental and epileptic encephalopathy (ORPHA:1934, occasional)
- GNAO1 (G protein subunit alpha o1): Early infantile developmental and epileptic encephalopathy (ORPHA:1934, occasional)
- GRIN1 (glutamate ionotropic receptor NMDA type subunit 1): Early infantile developmental and epileptic encephalopathy (ORPHA:1934, occasional)
- GRM7 (glutamate metabotropic receptor 7): Early infantile developmental and epileptic encephalopathy (ORPHA:1934, occasional)
- KCNA1 (potassium voltage-gated channel subfamily A member 1): Early infantile developmental and epileptic encephalopathy (ORPHA:1934, occasional)
- LGI1 (leucine rich glioma inactivated 1): Early infantile developmental and epileptic encephalopathy (ORPHA:1934, occasional)
- NEUROD2 (neuronal differentiation 2): Early infantile developmental and epileptic encephalopathy (ORPHA:1934, occasional)
- PIGP (phosphatidylinositol glycan anchor biosynthesis class P): Early infantile developmental and epileptic encephalopathy (ORPHA:1934, occasional)
- PIGQ (phosphatidylinositol glycan anchor biosynthesis class Q): Early infantile developmental and epileptic encephalopathy (ORPHA:1934, occasional)
- PNKP (polynucleotide kinase 3'-phosphatase): Early infantile developmental and epileptic encephalopathy (ORPHA:1934, occasional)
- RHOBTB2 (Rho related BTB domain containing 2): Early infantile developmental and epileptic encephalopathy (ORPHA:1934, occasional)
- SCN1B (sodium voltage-gated channel beta subunit 1): Early infantile developmental and epileptic encephalopathy (ORPHA:1934, occasional)
- SCN2A (sodium voltage-gated channel alpha subunit 2): Early infantile developmental and epileptic encephalopathy (ORPHA:1934, occasional)
- SIK1 (salt inducible kinase 1): Early infantile developmental and epileptic encephalopathy (ORPHA:1934, occasional)
- SLC25A22 (solute carrier family 25 member 22): Early infantile developmental and epileptic encephalopathy (ORPHA:1934, occasional)
- SLC32A1 (solute carrier family 32 member 1): Early infantile developmental and epileptic encephalopathy (ORPHA:1934, occasional)
- TRIM8 (tripartite motif containing 8): Early infantile developmental and epileptic encephalopathy (ORPHA:1934, occasional)
